Transcription factor: MITF (melanocyte inducing transcription factor)
Species: Homo sapiens
Database: ChEA3 tissue library, lymphatic
Content: genes co-expressed with the factor in samples of this tissue

Co-expressed genes (300):
RGS7BP, LCA5, CNRIP1, PMP22, CYBRD1, ZNF25, TPPP3, DDR2, EBF2, PLPP3, SELP, FNIP2, ZFPM2, PDE1A, RAB23, RNF180, SLC22A2, LRRC17, PDE5A, ZNF662, DPYSL3, PARD3B, PRKAA2, KIF13A, RNASE1,
PDZRN3, TACR1, MSRB3, IRAG1, TRPC1, MFAP5, PHLDB2, CHRDL1, CPXM2, IER3, GLT8D2, ADAMTS3, IGFBP5, SPARCL1, C16orf89, FILIP1L, MYLK, FAM149A, TMEM47, ISLR, OLFML3, FHL5, ECM2, MFAP4, ARPIN,
ANGPTL1, CREG1, DLX5, FHL1, LGALSL, SYNPO2, SORBS1, LAPTM4A, PDLIM3, SLMAP, LHFPL6, TMEM51, EDIL3, UBTD2, CXCL2, SOCS3, ADAM33, ZNF385D, CAP2, PRRX1, CPED1, RCAN2, PDGFC, PLN, ADGRL3,
AOC3, SFRP1, PRELP, LDB3, ABCA8, LGI4, NEXN, SNCG, SBSPON, TRIB1, RAPGEF4, CFL2, OSBPL1A, RUSC2, CCDC102B, FERMT2, VIT, PDZRN4, ATP1A2, BNC2, RASSF9, KLF4, CASQ2, OLFML1, FBLN7,
PPP1R12B, LUM, SGCD, OGN, MEOX2, DNAJB5, SGSM1, PPL, SPEG, TCF7L1, MPL, CRYAB, DZIP1, CFD, ITSN1, NFE2L2, GSTM5, CCDC3, ZNF423, NTRK3, RADIL, FMOD, COX7A1, MYOCD, APOD,
FBLN1, PALM, ANO1, OSR2, RIPPLY2, MLF1, PDLIM5, TPM1, XG, CXCL14, CTSK, IL33, DBNDD2, RAB9B, ABLIM3, NBL1, TMOD1, ITGA10, NFIA, ANKRD29, EPHA3, AC013461.1, CALD1, MRAS, SESTD1,
CHMP3, DSTN, KCNS2, DTNA, TGFB1I1, FAXDC2, CNN1, GARNL3, LRIG3, FZD7, SCARA3, PLCB4, RAMP2, KCTD10, PLA2G5, ANGPTL2, RNF19B, FAM13C, C1orf198, TMEM252, SGCE, FAM180A, PALMD, PRRX2, PAM,
RECK, CPQ, MAGOH3P, BCL2L2, FILIP1, MGP, SGK1, ROBO3, TGFA, TCEAL4, DES, DYNC1I1, GPC6, CCN5, SMOC2, PALLD, NXPH3, GPNMB, CPE, JAM2, RBPMS, FGF7, ARHGAP20, GDF10, THBD,
FSTL1, COPS2, GASK1A, CDON, ASPN, LMOD1, BOC, FOLR2, HMGCLL1, RERG, CSRNP2, PI16, SH3D19, HEPH, NIPAL2, QRFP, ABCA9, TGFB3, MAOB, FMNL2, MYOC, KITLG, RASL12, GOLGA2P4, RP11-481H12.1,
ITIH5, ACTA2, TEX26, TPM2, PLA2G4A, CSRP2, PTGS2, EGR1, HSPB7, PDGFD, ADCY5, DAB1, PCDHB7, PGM5, UBL3, TCEAL3, LGI2, HSPB3, DOK5, RP11-1060J15.3, OMD, SCARA5, RP11-292B8.2, AQP1, MYLKP1,
PTGIS, MBNL2, DCAF12L2, RAMP3, GUCY1A1, PCYOX1, PLCXD3, USP53, NRN1, YBX3, HSPB8, PLA1A, CCDC149, ABCA10, FAM229B, TUBAL3, TNXB, MPZL1, WI2-1896O14.1, RP4-800M22.2, IGSF10, TMEM35A, C1orf54, FBXO28, ITGB4,
JPH2, HNMT, ADGRA2, ALDH1A2, AC092718.1, BANF1P1, GALNT15, VN1R65P, DCN, BMP5, PID1, SH3PXD2B, PODN, GPRC5B, CLEC4GP1, CSRP1, CHSY1, RP11-568K15.2, DPT, CD34, COLEC12, MARK2P9, FOXP2, CYP4Z1, RCVRN
